Organism: Homo sapiens
Source: Gene Ontology annotations
Aspect: biological process
Evidence codes: IBA biological aspect of ancestor; IDA direct assay; IEA electronic annotation; IGI genetic interaction; IMP mutant phenotype; ISS sequence or structural similarity

Genes annotated directly (50):
- AMOT (angiomotin): involved in, IDA PMID:16043488
- MIR200A (microRNA 200a): involved in, IMP (occurs in endothelial cell of umbilical vein) PMID:21698760
- SIRT1 (sirtuin 1): involved in, IDA (results in movement of endothelial cell of umbilical vein; part of transforming growth factor beta receptor signaling pathway) PMID:23960241
- VEGFA (vascular endothelial growth factor A): involved in, IDA (occurs in endothelial cell of umbilical vein; part of positive regulation of angiogenesis; part of cellular response to vascular endothelial growth factor stimulus) PMID:18440775; IDA (occurs in endothelial cell of umbilical vein; part of positive regulation of angiogenesis) PMID:20497126; IMP (part of vascular wound healing; results in movement of endothelial cell of umbilical vein) PMID:23688497; IDA PMID:9202027
- PDPK1 (3-phosphoinositide dependent protein kinase 1): involved in, IMP PMID:23802567
- STAT5A (signal transducer and activator of transcription 5A): involved in, IMP (part of cellular response to cytokine stimulus) PMID:20489169
- PRKD2 (protein kinase D2): involved in, IMP (occurs in endothelial cell of umbilical vein; part of positive regulation of angiogenesis; part of cellular response to vascular endothelial growth factor stimulus) PMID:18440775; IGI with PRKD1 (occurs in endothelial cell of umbilical vein; part of positive regulation of angiogenesis) PMID:20497126; IEA
- MIR31 (microRNA 31): involved in, IMP (occurs in endothelial cell of umbilical vein) PMID:26933040
- PDGFB (platelet derived growth factor subunit B): involved in, IDA PMID:9685360
- MIR499A (microRNA 499a): involved in, IDA (results in movement of endothelial cell of umbilical vein) PMID:26184978
- HIF1A (hypoxia inducible factor 1 subunit alpha): involved in, IMP PMID:26879375
- MIR135B (microRNA 135b): involved in, IDA (results in movement of endothelial cell of umbilical vein) PMID:26184978
- AKT3 (AKT serine/threonine kinase 3): involved in, IDA (results in movement of endothelial cell of umbilical vein) PMID:28254819; IBA
- TMSB4X (thymosin beta 4 X-linked): involved in, IDA PMID:21106936; IGI with PLG PMID:21106936; IGI with ATP5F1B PMID:21106936; IGI with ATP5F1A PMID:21106936
- GAB1 (GRB2 associated binding protein 1): involved in, ISS (occurs in aortic endothelial cell); IEA
- GATA2 (GATA binding protein 2): involved in, IMP (results in movement of microvascular endothelial cell; occurs in dermis; part of vascular wound healing) PMID:22499991
- ANGPT4 (angiopoietin 4): involved in, IDA PMID:15284220
- VEGFC (vascular endothelial growth factor C): involved in, IEA
- AKT2 (AKT serine/threonine kinase 2): involved in, IBA
- HSPB1 (heat shock protein family B (small) member 1): involved in, IMP (occurs in endothelial cell of umbilical vein; part of positive regulation of angiogenesis; part of cellular response to vascular endothelial growth factor stimulus) PMID:18440775
- MIR126 (microRNA 126): involved in, IMP (part of cellular response to vascular endothelial growth factor stimulus) PMID:18694566
- MIR210 (microRNA 210): involved in, IMP (part of cellular response to vascular endothelial growth factor stimulus) PMID:18417479
- PRKD1 (protein kinase D1): involved in, IMP (occurs in endothelial cell of umbilical vein; part of positive regulation of angiogenesis; part of cellular response to vascular endothelial growth factor stimulus) PMID:18440775; IGI with PRKD2 (occurs in endothelial cell of umbilical vein; part of positive regulation of angiogenesis) PMID:20497126; IEA
- MIR221 (microRNA 221): involved in, IMP (occurs in endothelial cell of umbilical vein; part of response to glucose) PMID:19351599
- NFE2L2 (NFE2 like bZIP transcription factor 2): involved in, IEA
- MIR143 (microRNA 143): involved in, IDA (results in movement of pulmonary artery endothelial cell) PMID:26311719
- THBS1 (thrombospondin 1): involved in, IDA PMID:18555217
- P2RX4 (purinergic receptor P2X 4): involved in, IMP (has input TMSB4X) PMID:21106936
- FGFR1 (fibroblast growth factor receptor 1): involved in, IGI with RNAcentral:URS00000F0F49_9606, RNAcentral:URS00000F6E49_9606, FGF2 (results in movement of pulmonary artery endothelial cell) PMID:23263626
- MIR342 (microRNA 342): involved in, IDA (results in movement of endothelial cell of umbilical vein) PMID:26857067
- FGF18 (fibroblast growth factor 18): involved in, IGI with RNAcentral:URS00004A5A07_9606 (results in movement of endothelial cell of umbilical vein) PMID:25449503
- ATP5F1A (ATP synthase F1 subunit alpha): involved in, IGI with TMSB4X PMID:21106936
- MAP2K3 (mitogen-activated protein kinase kinase 3): involved in, IMP (occurs in endothelial cell of umbilical vein; part of cellular response to vascular endothelial growth factor stimulus) PMID:22696064
- SP1 (Sp1 transcription factor): involved in, IMP PMID:23802567
- ANGPT1 (angiopoietin 1): involved in, IDA (results in movement of blood vessel endothelial cell) PMID:9660821
- NOS3 (nitric oxide synthase 3): involved in, IDA PMID:23802567
- KDR (kinase insert domain receptor): involved in, IMP (results in movement of microvascular endothelial cell; occurs in dermis; part of vascular wound healing) PMID:22499991; IMP (part of vascular wound healing; results in movement of endothelial cell of umbilical vein) PMID:23688497; IMP PMID:26879375
- MIR939 (microRNA 939): involved in, IDA (results in movement of endothelial cell of umbilical vein) PMID:28115160
- ATP5F1B (ATP synthase F1 subunit beta): involved in, IGI with TMSB4X PMID:21106936
- AKT1 (AKT serine/threonine kinase 1): involved in, IDA PMID:20011604; IBA
- PLCG1 (phospholipase C gamma 1): involved in, IDA PMID:20011604
- TGFB1 (transforming growth factor beta 1): involved in, IDA PMID:18555217
- PRKCA (protein kinase C alpha): involved in, IDA PMID:20011604
- HMGB1 (high mobility group box 1): involved in, IMP (results in movement of embryonic blood vessel endothelial progenitor cell) PMID:28276476
- PLG (plasminogen): involved in, IGI with TMSB4X PMID:21106936
- FGF2 (fibroblast growth factor 2): involved in, IDA PMID:18555217; IDA PMID:20011604; IGI with RNAcentral:URS00000F0F49_9606, RNAcentral:URS00000F6E49_9606, FGFR1 (results in movement of pulmonary artery endothelial cell) PMID:23263626; IDA PMID:28302677
- CD40 (CD40 molecule): involved in, IMP (part of inflammatory response; part of angiogenesis) PMID:28566713
- MIR30A (microRNA 30a): involved in, IDA (results in movement of endothelial cell of umbilical vein; part of transforming growth factor beta receptor signaling pathway) PMID:23960241
- ETS1 (ETS proto-oncogene 1, transcription factor): involved in, IMP (occurs in microvascular endothelial cell) PMID:21081489
- ADAM17 (ADAM metallopeptidase domain 17): involved in, IDA PMID:24813629

Shown not to apply (1):
- MAPK14 (mitogen-activated protein kinase 14): involved in, IMP PMID:18440775

Further genes annotated to more specific terms (30):
- ABL1 (ABL proto-oncogene 1, non-receptor tyrosine kinase)
- ANXA1 (annexin A1)
- CIB1 (calcium and integrin binding 1)
- FGFBP1 (fibroblast growth factor binding protein 1)
- FOXC2 (forkhead box C2)
- GREM1 (gremlin 1, DAN family BMP antagonist)
- HDAC7 (histone deacetylase 7)
- HDAC9 (histone deacetylase 9)
- HMOX1 (heme oxygenase 1)
- JCAD (junctional cadherin 5 associated)
- MIR101-1 (microRNA 101-1)
- MIR10A (microRNA 10a)
- MIR10B (microRNA 10b)
- MIR132 (microRNA 132)
- MIR146A (microRNA 146a)
- MIR150 (microRNA 150)
- MIR23A (microRNA 23a)
- MIR27A (microRNA 27a)
- MIR27B (microRNA 27b)
- MIR296 (microRNA 296)
- MIR487B (microRNA 487b)
- MIRLET7F1 (microRNA let-7f-1)
- NRP1 (neuropilin 1)
- NUS1 (NUS1 dehydrodolichyl diphosphate synthase subunit)
- PIK3C2A (phosphatidylinositol-4-phosphate 3-kinase catalytic subunit type 2 alpha)
- PLK2 (polo like kinase 2)
- PTGS2 (prostaglandin-endoperoxide synthase 2)
- RHOJ (ras homolog family member J)
- SRPX2 (sushi repeat containing protein X-linked 2)
- TGFBR3 (transforming growth factor beta receptor 3)

GO term: positive regulation of blood vessel endothelial cell migration
Any process that activates or increases the frequency, rate or extent of the migration of the endothelial cells of blood vessels.
Identifier: GO:0043536
Synonyms: up regulation of blood vessel endothelial cell migration; up-regulation of blood vessel endothelial cell migration; upregulation of blood vessel endothelial cell migration
Parent terms: is a positive regulation of endothelial cell migration; is a regulation of blood vessel endothelial cell migration
Regulates: positively regulates blood vessel endothelial cell migration
Child terms with annotated genes: positive regulation of cell migration involved in sprouting angiogenesis (37)
